isolated delta-storage pool disease
Homo sapiens, GenCC gene-disease validity submissions

Identifier: MONDO:0016630

Genes (1):
- FLI1 (Fli-1 proto-oncogene, ETS transcription factor): supportive (autosomal dominant, Orphanet) PMID:24100448
